beta-L-arabinofuranosidase activity
Arabidopsis thaliana, Gene Ontology annotations

Catalysis of the reaction: beta-L-arabinofuranosyl-(1->2)-beta-L-arabinofuranose + H2O = 2 beta-L-arabinofuranose.

Identifier: GO:0102478
Parent terms: is a hydrolase activity, hydrolyzing O-glycosyl compounds
Aspect: molecular function
Evidence codes: RCA reviewed computational analysis

Genes annotated directly (2):
- AT5G12950 (proline-tRNA ligase (DUF1680)): enables, RCA PMID:36932689
- AT5G12960 (proline-tRNA ligase (DUF1680)): enables, RCA PMID:36932689
